Organism: Pseudomonas aeruginosa PAO1
Source: Gene Ontology annotations
Aspect: molecular function
Evidence codes: IBA biological aspect of ancestor

Genes annotated directly (1):
- PA5079: enables, IBA

GO term: D-tyrosyl-tRNA(Tyr) deacylase activity
Catalysis of the reaction: D-tyrosyl-tRNATyr + H2O = D-tyrosine + tRNATyr. Removal of a D-tyrosine from a charged tRNA(Tyr).
Identifier: GO:0051500
Parent terms: is a D-aminoacyl-tRNA deacylase activity
